Organism: Mus musculus (genes given as human orthologs)
Source: Harmonizome dataset MPO Gene-Phenotype Associations
Set type: phenotype
Association: gene-phenotype associations from phenotyping studies of knockout mice
Measurement: association by various assays depending on phenotype

Genes (80):
- NPPC (natriuretic peptide C)
- WNT5A (Wnt family member 5A)
- CYP26B1 (cytochrome P450 family 26 subfamily B member 1)
- GAS1 (growth arrest specific 1)
- TNFRSF11A (TNF receptor superfamily member 11a)
- ARSB (arylsulfatase B)
- THRA (thyroid hormone receptor alpha)
- GNPAT (glyceronephosphate O-acyltransferase)
- CSF1 (colony stimulating factor 1)
- EVC2 (EvC ciliary complex subunit 2)
- RUNX2 (RUNX family transcription factor 2)
- PRKG2 (protein kinase cGMP-dependent 2)
- FOS (Fos proto-oncogene, AP-1 transcription factor subunit)
- ZBTB16 (zinc finger and BTB domain containing 16)
- NOS3 (nitric oxide synthase 3)
- PHEX (phosphate regulating endopeptidase X-linked)
- FGFR3 (fibroblast growth factor receptor 3)
- NOG (noggin)
- CHSY1 (chondroitin sulfate synthase 1)
- PDS5B (PDS5 cohesin associated factor B)
- FGF9 (fibroblast growth factor 9)
- IL6ST (interleukin 6 cytokine family signal transducer)
- ANO6 (anoctamin 6)
- LRP6 (LDL receptor related protein 6)
- EVX2 (even-skipped homeobox 2)
- IRF6 (interferon regulatory factor 6)
- IHH (Indian hedgehog signaling molecule)
- RGS10 (regulator of G protein signaling 10)
- SHH (sonic hedgehog signaling molecule)
- BPNT2 (3'(2'), 5'-bisphosphate nucleotidase 2)
- SATB2 (SATB homeobox 2)
- CYP51A1 (cytochrome P450 family 51 subfamily A member 1)
- SP8 (Sp8 transcription factor)
- HSPG2 (heparan sulfate proteoglycan 2)
- SUMF1 (sulfatase modifying factor 1)
- SFN (stratifin)
- COL27A1 (collagen type XXVII alpha 1 chain)
- MATN3 (matrilin 3)
- PRRX1 (paired related homeobox 1)
- CHST11 (carbohydrate sulfotransferase 11)
- THRB (thyroid hormone receptor beta)
- RIPK4 (receptor interacting serine/threonine kinase 4)
- CLCN7 (Cl-/H+ antiporter 7)
- SLC35D1 (solute carrier family 35 member D1)
- TRIP11 (thyroid hormone receptor interactor 11)
- COL2A1 (collagen type II alpha 1 chain)
- KDF1 (keratinocyte differentiation factor 1)
- ATF2 (activating transcription factor 2)
- TCIRG1 (T cell immune regulator 1, ATPase H+ transporting V0 subunit a3)
- GDF5 (growth differentiation factor 5)
- PKDCC (protein kinase domain containing, cytoplasmic)
- NSDHL (NAD(P) dependent 3-beta-hydroxysteroid dehydrogenase NSDHL)
- TNNT3 (troponin T3, fast skeletal type)
- PTH1R (parathyroid hormone 1 receptor)
- GUSB (glucuronidase beta)
- ROR2 (ROR family WNT receptor 2)
- XYLT1 (xylosyltransferase 1)
- MMP14 (matrix metallopeptidase 14)
- ZEB1 (zinc finger E-box binding homeobox 1)
- HOXD12 (homeobox D12)
- CHUK (component of inhibitor of nuclear factor kappa B kinase complex)
- SC5D (sterol-C5-desaturase)
- EVC (EvC ciliary complex subunit 1)
- CREB3L2 (cAMP responsive element binding protein 3 like 2)
- GLI3 (GLI family zinc finger 3)
- CSF1R (colony stimulating factor 1 receptor)
- ACAN (aggrecan)
- MIA3 (MIA SH3 domain ER export factor 3)
- GLI2 (GLI family zinc finger 2)
- CSGALNACT1 (chondroitin sulfate N-acetylgalactosaminyltransferase 1)
- COMP (cartilage oligomeric matrix protein)
- ACP5 (acid phosphatase 5, tartrate resistant)
- KIF3A (kinesin family member 3A)
- NPR2 (natriuretic peptide receptor 2)
- COL11A1 (collagen type XI alpha 1 chain)
- TWIST1 (twist family bHLH transcription factor 1)
- CDKN1C (cyclin dependent kinase inhibitor 1C)
- FMN1 (formin 1)
- PTHLH (parathyroid hormone like hormone)
- RYK (receptor like tyrosine kinase)

Set: short limbs
reduced average length of the extremities (Mammalian Phenotype Ontology, MP_0000547)
Link: http://www.informatics.jax.org/searches/Phat.cgi?id=MP:0000547
